RAB39B
Homo sapiens, Enrichr library BioPlex 2017

Set type: proteins that physically interact with the named protein or belong to its complex
Resource: http://bioplex.hms.harvard.edu/

Genes (17):
- PMEL (premelanosome protein)
- TNFSF8 (TNF superfamily member 8)
- RAB33B (RAB33B, member RAS oncogene family)
- CARM1 (coactivator associated arginine methyltransferase 1)
- TRIM4 (tripartite motif containing 4)
- ALPI (alkaline phosphatase, intestinal)
- RAD50 (RAD50 double strand break repair protein)
- CLEC16A (C-type lectin domain containing 16A)
- LAMP3 (lysosome associated membrane protein 3)
- WHAMM (WASP homolog associated with actin, golgi membranes and microtubules)
- TOMM22 (translocase of outer mitochondrial membrane 22)
- TRIP6 (thyroid hormone receptor interactor 6)
- SLC15A1 (solute carrier family 15 member 1)
- HBS1L (HBS1 like translational GTPase)
- CBL (Cbl proto-oncogene)
- KLK8 (kallikrein related peptidase 8)
- KPNA2 (karyopherin subunit alpha 2)
